Set: PMC10363146-41598 2023 38681 MOESM1 ESM.pdf-420-BCL6B BCL6B
Species: Homo sapiens
Database: Enrichr library Rummagene transcription factors
Study: PMC10363146
Set type: gene sets mined from supplementary tables of open-access papers
Resource: https://rummagene.com/

Genes (31):
- CAND1 (cullin associated and neddylation dissociated 1)
- CYRIA (CYFIP related Rac1 interactor A)
- ELK4 (ETS transcription factor ELK4)
- GLP2R (glucagon like peptide 2 receptor)
- GPALPP1 (GPALPP motifs containing 1)
- GRSF1 (G-rich RNA sequence binding factor 1)
- GSTA1 (glutathione S-transferase alpha 1)
- GSTA2 (glutathione S-transferase alpha 2)
- GSTA3 (glutathione S-transferase alpha 3)
- GSTA5 (glutathione S-transferase alpha 5)
- HIPK2 (homeodomain interacting protein kinase 2)
- HK1 (hexokinase 1)
- HLTF (helicase like transcription factor)
- LCE1B (late cornified envelope 1B)
- LCE1C (late cornified envelope 1C)
- LCE1E (late cornified envelope 1E)
- MAGEE1 (MAGE family member E1)
- MMRN2 (multimerin 2)
- MTAP (methylthioadenosine phosphorylase)
- MYNN (myoneurin)
- OTUD4 (OTU deubiquitinase 4)
- PLP2 (proteolipid protein 2)
- RAB3D (RAB3D, member RAS oncogene family)
- RAD54B (RAD54 homolog B)
- SYNM (synemin)
- TFRC (transferrin receptor)
- TRAPPC10 (trafficking protein particle complex subunit 10)
- TRIM62 (tripartite motif containing 62)
- ULBP1 (UL16 binding protein 1)
- ULBP2 (UL16 binding protein 2)
- ULBP3 (UL16 binding protein 3)
